# RELA (RELA proto-oncogene, NF-kB subunit) (part 5 of 15)

Organism: Homo sapiens
Source: GTRD 20.06
Method: at least one ChIP-seq meta-cluster of the factor in the promoter, -1000 to +100 bp from the transcription start site

Bound genes, continued:
ENSG00000223714, ENSG00000223716, ENSG00000223721, ENSG00000223725, ENSG00000223734, ENSG00000223741, ENSG00000223745, ENSG00000223749, ENSG00000223768, ENSG00000223774, ENSG00000223787, ENSG00000223791, ENSG00000223797, ENSG00000223799, ENSG00000223804, ENSG00000223812, ENSG00000223813, ENSG00000223815, ENSG00000223825, ENSG00000223836, ENSG00000223838, ENSG00000223841, ENSG00000223847, ENSG00000223866, ENSG00000223867,
ENSG00000223884, ENSG00000223896, ENSG00000223897, ENSG00000223899, ENSG00000223908, ENSG00000223928, ENSG00000223935, ENSG00000223962, ENSG00000223965, ENSG00000223967, ENSG00000223968, ENSG00000223982, ENSG00000223986, ENSG00000224001, ENSG00000224007, ENSG00000224027, ENSG00000224031, ENSG00000224032, ENSG00000224039, ENSG00000224043, ENSG00000224059, ENSG00000224063, ENSG00000224066, ENSG00000224069, ENSG00000224078,
ENSG00000224079, ENSG00000224080, ENSG00000224086, ENSG00000224087, ENSG00000224093, ENSG00000224094, ENSG00000224097, ENSG00000224104, ENSG00000224110, ENSG00000224117, ENSG00000224126, ENSG00000224129, ENSG00000224134, ENSG00000224157, ENSG00000224161, ENSG00000224167, ENSG00000224172, ENSG00000224187, ENSG00000224188, ENSG00000224192, ENSG00000224195, ENSG00000224220, ENSG00000224222, ENSG00000224232, ENSG00000224235,
ENSG00000224237, ENSG00000224238, ENSG00000224251, ENSG00000224260, ENSG00000224273, ENSG00000224302, ENSG00000224307, ENSG00000224309, ENSG00000224311, ENSG00000224312, ENSG00000224321, ENSG00000224322, ENSG00000224323, ENSG00000224331, ENSG00000224333, ENSG00000224337, ENSG00000224339, ENSG00000224341, ENSG00000224344, ENSG00000224358, ENSG00000224361, ENSG00000224366, ENSG00000224367, ENSG00000224388, ENSG00000224407,
ENSG00000224412, ENSG00000224415, ENSG00000224418, ENSG00000224426, ENSG00000224427, ENSG00000224431, ENSG00000224441, ENSG00000224442, ENSG00000224447, ENSG00000224448, ENSG00000224452, ENSG00000224458, ENSG00000224463, ENSG00000224465, ENSG00000224466, ENSG00000224467, ENSG00000224476, ENSG00000224479, ENSG00000224493, ENSG00000224497, ENSG00000224505, ENSG00000224510, ENSG00000224543, ENSG00000224547, ENSG00000224550,
ENSG00000224553, ENSG00000224556, ENSG00000224565, ENSG00000224570, ENSG00000224579, ENSG00000224584, ENSG00000224594, ENSG00000224602, ENSG00000224604, ENSG00000224611, ENSG00000224614, ENSG00000224616, ENSG00000224620, ENSG00000224629, ENSG00000224630, ENSG00000224640, ENSG00000224647, ENSG00000224653, ENSG00000224656, ENSG00000224666, ENSG00000224669, ENSG00000224671, ENSG00000224680, ENSG00000224685, ENSG00000224689,
ENSG00000224700, ENSG00000224711, ENSG00000224713, ENSG00000224719, ENSG00000224727, ENSG00000224728, ENSG00000224730, ENSG00000224732, ENSG00000224751, ENSG00000224761, ENSG00000224783, ENSG00000224786, ENSG00000224807, ENSG00000224820, ENSG00000224825, ENSG00000224826, ENSG00000224829, ENSG00000224830, ENSG00000224836, ENSG00000224839, ENSG00000224851, ENSG00000224854, ENSG00000224887, ENSG00000224888, ENSG00000224896,
ENSG00000224897, ENSG00000224911, ENSG00000224946, ENSG00000224962, ENSG00000224963, ENSG00000224967, ENSG00000224968, ENSG00000224984, ENSG00000224987, ENSG00000224988, ENSG00000225008, ENSG00000225014, ENSG00000225026, ENSG00000225028, ENSG00000225039, ENSG00000225046, ENSG00000225066, ENSG00000225067, ENSG00000225069, ENSG00000225076, ENSG00000225078, ENSG00000225098, ENSG00000225099, ENSG00000225112, ENSG00000225118,
ENSG00000225122, ENSG00000225123, ENSG00000225126, ENSG00000225138, ENSG00000225169, ENSG00000225170, ENSG00000225173, ENSG00000225183, ENSG00000225193, ENSG00000225194, ENSG00000225205, ENSG00000225216, ENSG00000225226, ENSG00000225234, ENSG00000225236, ENSG00000225238, ENSG00000225240, ENSG00000225259, ENSG00000225263, ENSG00000225264, ENSG00000225302, ENSG00000225328, ENSG00000225336, ENSG00000225355, ENSG00000225358,
ENSG00000225365, ENSG00000225370, ENSG00000225371, ENSG00000225392, ENSG00000225398, ENSG00000225401, ENSG00000225402, ENSG00000225407, ENSG00000225413, ENSG00000225416, ENSG00000225418, ENSG00000225421, ENSG00000225422, ENSG00000225442, ENSG00000225446, ENSG00000225448, ENSG00000225486, ENSG00000225496, ENSG00000225505, ENSG00000225506, ENSG00000225507, ENSG00000225510, ENSG00000225511, ENSG00000225513, ENSG00000225521,
ENSG00000225522, ENSG00000225530, ENSG00000225549, ENSG00000225561, ENSG00000225579, ENSG00000225580, ENSG00000225603, ENSG00000225613, ENSG00000225638, ENSG00000225640, ENSG00000225642, ENSG00000225650, ENSG00000225652, ENSG00000225670, ENSG00000225672, ENSG00000225673, ENSG00000225674, ENSG00000225675, ENSG00000225678, ENSG00000225681, ENSG00000225710, ENSG00000225711, ENSG00000225712, ENSG00000225720, ENSG00000225727,
ENSG00000225730, ENSG00000225739, ENSG00000225741, ENSG00000225742, ENSG00000225745, ENSG00000225746, ENSG00000225760, ENSG00000225762, ENSG00000225770, ENSG00000225779, ENSG00000225787, ENSG00000225795, ENSG00000225797, ENSG00000225806, ENSG00000225807, ENSG00000225808, ENSG00000225811, ENSG00000225813, ENSG00000225832, ENSG00000225839, ENSG00000225842, ENSG00000225850, ENSG00000225864, ENSG00000225869, ENSG00000225870,
ENSG00000225871, ENSG00000225879, ENSG00000225880, ENSG00000225885, ENSG00000225898, ENSG00000225905, ENSG00000225914, ENSG00000225920, ENSG00000225938, ENSG00000225940, ENSG00000225947, ENSG00000225957, ENSG00000225969, ENSG00000225975, ENSG00000225978, ENSG00000225979, ENSG00000225981, ENSG00000225992, ENSG00000226005, ENSG00000226016, ENSG00000226025, ENSG00000226028, ENSG00000226032, ENSG00000226036, ENSG00000226038,
ENSG00000226040, ENSG00000226041, ENSG00000226046, ENSG00000226048, ENSG00000226054, ENSG00000226059, ENSG00000226074, ENSG00000226081, ENSG00000226085, ENSG00000226110, ENSG00000226117, ENSG00000226121, ENSG00000226133, ENSG00000226142, ENSG00000226148, ENSG00000226149, ENSG00000226183, ENSG00000226186, ENSG00000226191, ENSG00000226193, ENSG00000226200, ENSG00000226205, ENSG00000226211, ENSG00000226212, ENSG00000226213,
ENSG00000226229, ENSG00000226230, ENSG00000226233, ENSG00000226239, ENSG00000226240, ENSG00000226243, ENSG00000226261, ENSG00000226284, ENSG00000226314, ENSG00000226329, ENSG00000226330, ENSG00000226352, ENSG00000226355, ENSG00000226356, ENSG00000226386, ENSG00000226388, ENSG00000226390, ENSG00000226394, ENSG00000226396, ENSG00000226410, ENSG00000226412, ENSG00000226419, ENSG00000226420, ENSG00000226425, ENSG00000226427,
ENSG00000226432, ENSG00000226435, ENSG00000226440, ENSG00000226441, ENSG00000226445, ENSG00000226465, ENSG00000226466, ENSG00000226468, ENSG00000226472, ENSG00000226486, ENSG00000226500, ENSG00000226507, ENSG00000226510, ENSG00000226515, ENSG00000226520, ENSG00000226521, ENSG00000226522, ENSG00000226536, ENSG00000226539, ENSG00000226543, ENSG00000226553, ENSG00000226557, ENSG00000226558, ENSG00000226564, ENSG00000226565,
ENSG00000226570, ENSG00000226580, ENSG00000226604, ENSG00000226636, ENSG00000226641, ENSG00000226652, ENSG00000226659, ENSG00000226664, ENSG00000226666, ENSG00000226668, ENSG00000226693, ENSG00000226695, ENSG00000226723, ENSG00000226744, ENSG00000226747, ENSG00000226755, ENSG00000226756, ENSG00000226766, ENSG00000226767, ENSG00000226773, ENSG00000226779, ENSG00000226781, ENSG00000226783, ENSG00000226789, ENSG00000226790,
ENSG00000226801, ENSG00000226803, ENSG00000226804, ENSG00000226808, ENSG00000226810, ENSG00000226819, ENSG00000226822, ENSG00000226825, ENSG00000226840, ENSG00000226843, ENSG00000226853, ENSG00000226856, ENSG00000226859, ENSG00000226860, ENSG00000226862, ENSG00000226864, ENSG00000226878, ENSG00000226886, ENSG00000226900, ENSG00000226912, ENSG00000226933, ENSG00000226938, ENSG00000226942, ENSG00000226944, ENSG00000226945,
ENSG00000226952, ENSG00000226954, ENSG00000226962, ENSG00000226964, ENSG00000226965, ENSG00000226970, ENSG00000226971, ENSG00000226972, ENSG00000226976, ENSG00000226977, ENSG00000226981, ENSG00000226987, ENSG00000226989, ENSG00000226999, ENSG00000227001, ENSG00000227002, ENSG00000227008, ENSG00000227014, ENSG00000227018, ENSG00000227028, ENSG00000227036, ENSG00000227038, ENSG00000227054, ENSG00000227068, ENSG00000227072,
ENSG00000227073, ENSG00000227077, ENSG00000227078, ENSG00000227080, ENSG00000227081, ENSG00000227087, ENSG00000227110, ENSG00000227121, ENSG00000227123, ENSG00000227133, ENSG00000227135, ENSG00000227141, ENSG00000227160, ENSG00000227175, ENSG00000227180, ENSG00000227181, ENSG00000227195, ENSG00000227198, ENSG00000227201, ENSG00000227203, ENSG00000227205, ENSG00000227227, ENSG00000227240, ENSG00000227241, ENSG00000227242,
ENSG00000227247, ENSG00000227248, ENSG00000227254, ENSG00000227261, ENSG00000227262, ENSG00000227271, ENSG00000227288, ENSG00000227295, ENSG00000227313, ENSG00000227330, ENSG00000227358, ENSG00000227361, ENSG00000227368, ENSG00000227370, ENSG00000227371, ENSG00000227376, ENSG00000227379, ENSG00000227382, ENSG00000227383, ENSG00000227397, ENSG00000227398, ENSG00000227406, ENSG00000227413, ENSG00000227432, ENSG00000227436,
ENSG00000227438, ENSG00000227440, ENSG00000227453, ENSG00000227468, ENSG00000227482, ENSG00000227486, ENSG00000227491, ENSG00000227492, ENSG00000227495, ENSG00000227497, ENSG00000227508, ENSG00000227509, ENSG00000227514, ENSG00000227532, ENSG00000227537, ENSG00000227538, ENSG00000227540, ENSG00000227543, ENSG00000227556, ENSG00000227568, ENSG00000227585, ENSG00000227589, ENSG00000227590, ENSG00000227604, ENSG00000227615,
ENSG00000227621, ENSG00000227634, ENSG00000227638, ENSG00000227644, ENSG00000227671, ENSG00000227682, ENSG00000227685, ENSG00000227702, ENSG00000227706, ENSG00000227709, ENSG00000227710, ENSG00000227713, ENSG00000227722, ENSG00000227725, ENSG00000227738, ENSG00000227742, ENSG00000227745, ENSG00000227747, ENSG00000227755, ENSG00000227766, ENSG00000227773, ENSG00000227775, ENSG00000227776, ENSG00000227790, ENSG00000227799,
ENSG00000227803, ENSG00000227813, ENSG00000227832, ENSG00000227835, ENSG00000227836, ENSG00000227838, ENSG00000227842, ENSG00000227857, ENSG00000227887, ENSG00000227905, ENSG00000227910, ENSG00000227911, ENSG00000227925, ENSG00000227938, ENSG00000227946, ENSG00000227953, ENSG00000227959, ENSG00000227962, ENSG00000227969, ENSG00000227971, ENSG00000227988, ENSG00000227994, ENSG00000228002, ENSG00000228004, ENSG00000228007,
ENSG00000228015, ENSG00000228027, ENSG00000228037, ENSG00000228043, ENSG00000228044, ENSG00000228050, ENSG00000228054, ENSG00000228055, ENSG00000228056, ENSG00000228065, ENSG00000228076, ENSG00000228078, ENSG00000228085, ENSG00000228095, ENSG00000228098, ENSG00000228108, ENSG00000228111, ENSG00000228118, ENSG00000228121, ENSG00000228125, ENSG00000228141, ENSG00000228143, ENSG00000228144, ENSG00000228146, ENSG00000228158,
ENSG00000228161, ENSG00000228169, ENSG00000228174, ENSG00000228175, ENSG00000228196, ENSG00000228201, ENSG00000228209, ENSG00000228215, ENSG00000228218, ENSG00000228225, ENSG00000228231, ENSG00000228232, ENSG00000228236, ENSG00000228238, ENSG00000228242, ENSG00000228247, ENSG00000228252, ENSG00000228261, ENSG00000228262, ENSG00000228265, ENSG00000228274, ENSG00000228283, ENSG00000228286, ENSG00000228288, ENSG00000228289,
ENSG00000228291, ENSG00000228292, ENSG00000228293, ENSG00000228318, ENSG00000228322, ENSG00000228323, ENSG00000228327, ENSG00000228328, ENSG00000228330, ENSG00000228340, ENSG00000228350, ENSG00000228358, ENSG00000228366, ENSG00000228372, ENSG00000228393, ENSG00000228398, ENSG00000228404, ENSG00000228407, ENSG00000228415, ENSG00000228420, ENSG00000228432, ENSG00000228437, ENSG00000228445, ENSG00000228450, ENSG00000228453,
ENSG00000228459, ENSG00000228460, ENSG00000228464, ENSG00000228477, ENSG00000228480, ENSG00000228481, ENSG00000228485, ENSG00000228506, ENSG00000228507, ENSG00000228512, ENSG00000228519, ENSG00000228522, ENSG00000228532, ENSG00000228543, ENSG00000228548, ENSG00000228572, ENSG00000228585, ENSG00000228589, ENSG00000228593, ENSG00000228601, ENSG00000228616, ENSG00000228620, ENSG00000228624, ENSG00000228626, ENSG00000228638,
ENSG00000228657, ENSG00000228663, ENSG00000228667, ENSG00000228687, ENSG00000228695, ENSG00000228700, ENSG00000228709, ENSG00000228711, ENSG00000228721, ENSG00000228737, ENSG00000228750, ENSG00000228782, ENSG00000228790, ENSG00000228791, ENSG00000228801, ENSG00000228804, ENSG00000228807, ENSG00000228814, ENSG00000228816, ENSG00000228817, ENSG00000228823, ENSG00000228827, ENSG00000228835, ENSG00000228839, ENSG00000228848,
ENSG00000228872, ENSG00000228901, ENSG00000228903, ENSG00000228917, ENSG00000228918, ENSG00000228933, ENSG00000228935, ENSG00000228948, ENSG00000228952, ENSG00000228953, ENSG00000228956, ENSG00000228958, ENSG00000228962, ENSG00000228974, ENSG00000228982, ENSG00000228986, ENSG00000228998, ENSG00000229013, ENSG00000229015, ENSG00000229016, ENSG00000229017, ENSG00000229023, ENSG00000229030, ENSG00000229036, ENSG00000229046,
ENSG00000229048, ENSG00000229052, ENSG00000229060, ENSG00000229068, ENSG00000229072, ENSG00000229086, ENSG00000229087, ENSG00000229097, ENSG00000229107, ENSG00000229120, ENSG00000229122, ENSG00000229143, ENSG00000229152, ENSG00000229155, ENSG00000229161, ENSG00000229162, ENSG00000229165, ENSG00000229167, ENSG00000229172, ENSG00000229173, ENSG00000229207, ENSG00000229212, ENSG00000229220, ENSG00000229228, ENSG00000229237,
ENSG00000229239, ENSG00000229251, ENSG00000229259, ENSG00000229273, ENSG00000229276, ENSG00000229281, ENSG00000229282, ENSG00000229289, ENSG00000229291, ENSG00000229299, ENSG00000229325, ENSG00000229334, ENSG00000229338, ENSG00000229349, ENSG00000229357, ENSG00000229358, ENSG00000229360, ENSG00000229365, ENSG00000229367, ENSG00000229386, ENSG00000229388, ENSG00000229389, ENSG00000229399, ENSG00000229400, ENSG00000229401,
ENSG00000229409, ENSG00000229421, ENSG00000229447, ENSG00000229455, ENSG00000229468, ENSG00000229473, ENSG00000229485, ENSG00000229486, ENSG00000229492, ENSG00000229498, ENSG00000229505, ENSG00000229511, ENSG00000229519, ENSG00000229530, ENSG00000229539, ENSG00000229559, ENSG00000229567, ENSG00000229582, ENSG00000229585, ENSG00000229590, ENSG00000229593, ENSG00000229596, ENSG00000229598, ENSG00000229608, ENSG00000229609,
ENSG00000229626, ENSG00000229647, ENSG00000229652, ENSG00000229658, ENSG00000229666, ENSG00000229668, ENSG00000229672, ENSG00000229693, ENSG00000229694, ENSG00000229700, ENSG00000229704, ENSG00000229715, ENSG00000229723, ENSG00000229742, ENSG00000229744, ENSG00000229749, ENSG00000229751, ENSG00000229758, ENSG00000229766, ENSG00000229776, ENSG00000229782, ENSG00000229792, ENSG00000229816, ENSG00000229827, ENSG00000229831,
ENSG00000229834, ENSG00000229836, ENSG00000229840, ENSG00000229849, ENSG00000229853, ENSG00000229857, ENSG00000229862, ENSG00000229878, ENSG00000229886, ENSG00000229892, ENSG00000229899, ENSG00000229906, ENSG00000229910, ENSG00000229917, ENSG00000229918, ENSG00000229921, ENSG00000229922, ENSG00000229931, ENSG00000229938, ENSG00000229946, ENSG00000229947, ENSG00000229948, ENSG00000229961, ENSG00000229970, ENSG00000229979,
ENSG00000229982, ENSG00000229988, ENSG00000229989, ENSG00000229992, ENSG00000229999, ENSG00000230005, ENSG00000230021, ENSG00000230022, ENSG00000230024, ENSG00000230037, ENSG00000230039, ENSG00000230043, ENSG00000230056, ENSG00000230061, ENSG00000230067, ENSG00000230091, ENSG00000230097, ENSG00000230098, ENSG00000230104, ENSG00000230105, ENSG00000230118, ENSG00000230119, ENSG00000230124, ENSG00000230132, ENSG00000230137,
ENSG00000230138, ENSG00000230140, ENSG00000230142, ENSG00000230146, ENSG00000230147, ENSG00000230154, ENSG00000230155, ENSG00000230157, ENSG00000230165, ENSG00000230170, ENSG00000230185, ENSG00000230198, ENSG00000230201, ENSG00000230204, ENSG00000230212, ENSG00000230216, ENSG00000230227, ENSG00000230244, ENSG00000230258, ENSG00000230273, ENSG00000230284, ENSG00000230289, ENSG00000230290, ENSG00000230295, ENSG00000230306,
ENSG00000230309, ENSG00000230310, ENSG00000230311, ENSG00000230313, ENSG00000230322, ENSG00000230323, ENSG00000230330, ENSG00000230337, ENSG00000230355, ENSG00000230372, ENSG00000230373, ENSG00000230385, ENSG00000230398, ENSG00000230400, ENSG00000230402, ENSG00000230415, ENSG00000230418, ENSG00000230428, ENSG00000230438, ENSG00000230444, ENSG00000230450, ENSG00000230457, ENSG00000230459, ENSG00000230474, ENSG00000230477,
ENSG00000230482, ENSG00000230485, ENSG00000230492, ENSG00000230500, ENSG00000230502, ENSG00000230515, ENSG00000230521, ENSG00000230526, ENSG00000230530, ENSG00000230533, ENSG00000230538, ENSG00000230546, ENSG00000230551, ENSG00000230555, ENSG00000230564, ENSG00000230565, ENSG00000230570, ENSG00000230571, ENSG00000230593, ENSG00000230595, ENSG00000230603, ENSG00000230607, ENSG00000230612, ENSG00000230617, ENSG00000230621,
ENSG00000230630, ENSG00000230637, ENSG00000230641, ENSG00000230647, ENSG00000230658, ENSG00000230665, ENSG00000230671, ENSG00000230682, ENSG00000230690, ENSG00000230695, ENSG00000230703, ENSG00000230710, ENSG00000230715, ENSG00000230718, ENSG00000230729, ENSG00000230731, ENSG00000230739, ENSG00000230750, ENSG00000230756, ENSG00000230757, ENSG00000230769, ENSG00000230777, ENSG00000230789, ENSG00000230796, ENSG00000230813,
ENSG00000230823, ENSG00000230832, ENSG00000230833, ENSG00000230834, ENSG00000230840, ENSG00000230863, ENSG00000230865, ENSG00000230866, ENSG00000230882, ENSG00000230910, ENSG00000230913, ENSG00000230914, ENSG00000230946, ENSG00000230953, ENSG00000230955, ENSG00000230980, ENSG00000230982, ENSG00000230992, ENSG00000230993, ENSG00000230994, ENSG00000231004, ENSG00000231005, ENSG00000231027, ENSG00000231031, ENSG00000231069,
ENSG00000231070, ENSG00000231072, ENSG00000231082, ENSG00000231086, ENSG00000231100, ENSG00000231102, ENSG00000231113, ENSG00000231124, ENSG00000231136, ENSG00000231137, ENSG00000231150, ENSG00000231154, ENSG00000231160, ENSG00000231167, ENSG00000231169, ENSG00000231170, ENSG00000231188, ENSG00000231207, ENSG00000231208, ENSG00000231210, ENSG00000231211, ENSG00000231228, ENSG00000231231, ENSG00000231236, ENSG00000231240,
ENSG00000231258, ENSG00000231261, ENSG00000231265, ENSG00000231292, ENSG00000231294, ENSG00000231296, ENSG00000231302, ENSG00000231304, ENSG00000231313, ENSG00000231328, ENSG00000231331, ENSG00000231335, ENSG00000231340, ENSG00000231344, ENSG00000231345, ENSG00000231346, ENSG00000231366, ENSG00000231369, ENSG00000231381, ENSG00000231386, ENSG00000231392, ENSG00000231397, ENSG00000231424, ENSG00000231441, ENSG00000231445,
ENSG00000231454, ENSG00000231461, ENSG00000231466, ENSG00000231467, ENSG00000231471, ENSG00000231480, ENSG00000231513, ENSG00000231516, ENSG00000231523, ENSG00000231525, ENSG00000231529, ENSG00000231533, ENSG00000231544, ENSG00000231547, ENSG00000231561, ENSG00000231564, ENSG00000231565, ENSG00000231566, ENSG00000231568, ENSG00000231569, ENSG00000231579, ENSG00000231584, ENSG00000231585, ENSG00000231588, ENSG00000231593,
ENSG00000231613, ENSG00000231622, ENSG00000231625, ENSG00000231643, ENSG00000231646, ENSG00000231653, ENSG00000231655, ENSG00000231668, ENSG00000231675, ENSG00000231700, ENSG00000231702, ENSG00000231703, ENSG00000231711, ENSG00000231726, ENSG00000231728, ENSG00000231743, ENSG00000231747, ENSG00000231762, ENSG00000231764, ENSG00000231770, ENSG00000231793, ENSG00000231799, ENSG00000231801, ENSG00000231802, ENSG00000231808,
ENSG00000231822, ENSG00000231827, ENSG00000231840, ENSG00000231855, ENSG00000231856, ENSG00000231878, ENSG00000231881, ENSG00000231884, ENSG00000231905, ENSG00000231909, ENSG00000231916, ENSG00000231920, ENSG00000231922, ENSG00000231933, ENSG00000231937, ENSG00000231956, ENSG00000231967, ENSG00000231976, ENSG00000231978, ENSG00000231980, ENSG00000231991, ENSG00000231996, ENSG00000232015, ENSG00000232022, ENSG00000232044,
ENSG00000232046, ENSG00000232059, ENSG00000232065, ENSG00000232073, ENSG00000232091, ENSG00000232096, ENSG00000232098, ENSG00000232104, ENSG00000232111, ENSG00000232115, ENSG00000232117, ENSG00000232118, ENSG00000232121, ENSG00000232135, ENSG00000232161, ENSG00000232167, ENSG00000232173, ENSG00000232185, ENSG00000232187, ENSG00000232202, ENSG00000232203, ENSG00000232204, ENSG00000232208, ENSG00000232212, ENSG00000232228,
ENSG00000232238, ENSG00000232259, ENSG00000232265, ENSG00000232273, ENSG00000232281, ENSG00000232296, ENSG00000232298, ENSG00000232305, ENSG00000232332, ENSG00000232334, ENSG00000232342, ENSG00000232354, ENSG00000232355, ENSG00000232362, ENSG00000232369, ENSG00000232370, ENSG00000232375, ENSG00000232380, ENSG00000232389, ENSG00000232391, ENSG00000232406, ENSG00000232409, ENSG00000232412, ENSG00000232445, ENSG00000232454,
ENSG00000232455, ENSG00000232467, ENSG00000232480, ENSG00000232482, ENSG00000232486, ENSG00000232487, ENSG00000232493, ENSG00000232504, ENSG00000232525, ENSG00000232528, ENSG00000232532, ENSG00000232542, ENSG00000232546, ENSG00000232549, ENSG00000232553, ENSG00000232554, ENSG00000232595, ENSG00000232599, ENSG00000232600, ENSG00000232603, ENSG00000232605, ENSG00000232608, ENSG00000232624, ENSG00000232633, ENSG00000232646,
ENSG00000232647, ENSG00000232654, ENSG00000232663, ENSG00000232668, ENSG00000232687, ENSG00000232698, ENSG00000232702, ENSG00000232713, ENSG00000232722, ENSG00000232725, ENSG00000232727, ENSG00000232734, ENSG00000232736, ENSG00000232739, ENSG00000232742, ENSG00000232743, ENSG00000232750, ENSG00000232783, ENSG00000232787, ENSG00000232788, ENSG00000232793, ENSG00000232794, ENSG00000232799, ENSG00000232807, ENSG00000232815,
ENSG00000232830, ENSG00000232835, ENSG00000232848, ENSG00000232855, ENSG00000232857, ENSG00000232874, ENSG00000232879, ENSG00000232882, ENSG00000232887, ENSG00000232896, ENSG00000232903, ENSG00000232909, ENSG00000232912, ENSG00000232917, ENSG00000232920, ENSG00000232925, ENSG00000232931, ENSG00000232958, ENSG00000232963, ENSG00000232970, ENSG00000232983, ENSG00000233008, ENSG00000233013, ENSG00000233020, ENSG00000233021,
ENSG00000233028, ENSG00000233036, ENSG00000233037, ENSG00000233038, ENSG00000233045, ENSG00000233047, ENSG00000233058, ENSG00000233070, ENSG00000233073, ENSG00000233098, ENSG00000233099, ENSG00000233108, ENSG00000233117, ENSG00000233124, ENSG00000233133, ENSG00000233143, ENSG00000233155, ENSG00000233170, ENSG00000233183, ENSG00000233203, ENSG00000233225, ENSG00000233235, ENSG00000233236, ENSG00000233243, ENSG00000233246,
ENSG00000233255, ENSG00000233259, ENSG00000233263, ENSG00000233264, ENSG00000233270, ENSG00000233275, ENSG00000233278, ENSG00000233292, ENSG00000233304, ENSG00000233313, ENSG00000233328, ENSG00000233333, ENSG00000233347, ENSG00000233352, ENSG00000233359, ENSG00000233366, ENSG00000233367, ENSG00000233383, ENSG00000233387, ENSG00000233396, ENSG00000233402, ENSG00000233419, ENSG00000233437, ENSG00000233442, ENSG00000233447,
ENSG00000233455, ENSG00000233456, ENSG00000233467, ENSG00000233473, ENSG00000233480, ENSG00000233483, ENSG00000233487, ENSG00000233491, ENSG00000233492, ENSG00000233509, ENSG00000233514, ENSG00000233516, ENSG00000233529, ENSG00000233542, ENSG00000233547, ENSG00000233588, ENSG00000233594, ENSG00000233609, ENSG00000233613, ENSG00000233626, ENSG00000233639, ENSG00000233644, ENSG00000233656, ENSG00000233659, ENSG00000233664,
ENSG00000233672, ENSG00000233684, ENSG00000233691, ENSG00000233695, ENSG00000233703, ENSG00000233705, ENSG00000233712, ENSG00000233713, ENSG00000233717, ENSG00000233720, ENSG00000233723, ENSG00000233727, ENSG00000233730, ENSG00000233733, ENSG00000233737, ENSG00000233747, ENSG00000233766, ENSG00000233778, ENSG00000233780, ENSG00000233792, ENSG00000233797, ENSG00000233806, ENSG00000233820, ENSG00000233821, ENSG00000233825,
ENSG00000233827, ENSG00000233829, ENSG00000233830, ENSG00000233836, ENSG00000233846, ENSG00000233847, ENSG00000233848, ENSG00000233850, ENSG00000233854, ENSG00000233858, ENSG00000233860, ENSG00000233868, ENSG00000233871, ENSG00000233876, ENSG00000233877, ENSG00000233902, ENSG00000233915, ENSG00000233918, ENSG00000233928, ENSG00000233933, ENSG00000233934, ENSG00000233937, ENSG00000233943, ENSG00000233952, ENSG00000233962,
ENSG00000233966, ENSG00000233974, ENSG00000233975, ENSG00000233980, ENSG00000233990, ENSG00000233996, ENSG00000233998, ENSG00000234001, ENSG00000234008, ENSG00000234016, ENSG00000234025, ENSG00000234036, ENSG00000234041, ENSG00000234042, ENSG00000234043, ENSG00000234044, ENSG00000234061, ENSG00000234062, ENSG00000234071, ENSG00000234076, ENSG00000234087, ENSG00000234102, ENSG00000234104, ENSG00000234115, ENSG00000234117,
ENSG00000234136, ENSG00000234142, ENSG00000234147, ENSG00000234159, ENSG00000234168, ENSG00000234174, ENSG00000234189, ENSG00000234193, ENSG00000234206, ENSG00000234228, ENSG00000234233, ENSG00000234259, ENSG00000234261, ENSG00000234262, ENSG00000234265, ENSG00000234279, ENSG00000234281, ENSG00000234282, ENSG00000234283, ENSG00000234297, ENSG00000234304, ENSG00000234311, ENSG00000234322, ENSG00000234323, ENSG00000234332,
ENSG00000234336, ENSG00000234338, ENSG00000234350, ENSG00000234352, ENSG00000234355, ENSG00000234356, ENSG00000234367, ENSG00000234382, ENSG00000234388, ENSG00000234397, ENSG00000234406, ENSG00000234419, ENSG00000234421, ENSG00000234425, ENSG00000234445, ENSG00000234476, ENSG00000234478, ENSG00000234494, ENSG00000234496, ENSG00000234509, ENSG00000234513, ENSG00000234515, ENSG00000234518, ENSG00000234522, ENSG00000234535,
ENSG00000234548, ENSG00000234556, ENSG00000234565, ENSG00000234567, ENSG00000234569, ENSG00000234570, ENSG00000234590, ENSG00000234592, ENSG00000234614, ENSG00000234629, ENSG00000234636, ENSG00000234645, ENSG00000234663, ENSG00000234664, ENSG00000234678, ENSG00000234680, ENSG00000234685, ENSG00000234689, ENSG00000234690, ENSG00000234695, ENSG00000234699, ENSG00000234703, ENSG00000234709, ENSG00000234713, ENSG00000234717,
ENSG00000234758, ENSG00000234761, ENSG00000234772, ENSG00000234773, ENSG00000234775, ENSG00000234784, ENSG00000234789, ENSG00000234800, ENSG00000234811, ENSG00000234813, ENSG00000234816, ENSG00000234821, ENSG00000234832, ENSG00000234863, ENSG00000234871, ENSG00000234877, ENSG00000234881, ENSG00000234886, ENSG00000234890, ENSG00000234896, ENSG00000234927, ENSG00000234928, ENSG00000234932, ENSG00000234961, ENSG00000234967
